GO term: 3-dehydrosphinganine reductase activity
Species: Schizosaccharomyces pombe
Database: Gene Ontology annotations
Description: Catalysis of the reaction: NADP+ + sphinganine = 3-dehydrosphinganine + H+ + NADPH.
Identifier: GO:0047560
Parent terms: is a oxidoreductase activity, acting on the CH-OH group of donors, NAD or NADP as acceptor
Aspect: molecular function
Evidence codes: IBA biological aspect of ancestor; IEA electronic annotation; ISS sequence or structural similarity

Genes annotated directly (1):
- SPOM_SPCC1450.15 (pig-F/3-ketosphinganine reductase fusion protein): enables, IEA; ISS; IBA
